Organism: Homo sapiens
Source: PathWhiz, Enrichment Map gene sets

Genes (17):
- HSD3B7 (hydroxy-delta-5-steroid dehydrogenase, 3 beta- and steroid delta-isomerase 7)
- CYP46A1 (cytochrome P450 family 46 subfamily A member 1)
- AMACR (alpha-methylacyl-CoA racemase)
- SLC27A5 (solute carrier family 27 member 5)
- CYP7B1 (cytochrome P450 family 7 subfamily B member 1)
- SCP2 (sterol carrier protein 2)
- HSD17B4 (hydroxysteroid 17-beta dehydrogenase 4)
- LIPA (lipase A, lysosomal acid type)
- CYP27A1 (cytochrome P450 family 27 subfamily A member 1)
- CYP8B1 (cytochrome P450 family 8 subfamily B member 1)
- ACOX2 (acyl-CoA oxidase 2)
- AKR1D1 (aldo-keto reductase family 1 member D1)
- CYP39A1 (cytochrome P450 family 39 subfamily A member 1)
- AKR1C4 (aldo-keto reductase family 1 member C4)
- CH25H (cholesterol 25-hydroxylase)
- BAAT (bile acid-CoA:amino acid N-acyltransferase)
- CYP7A1 (cytochrome P450 family 7 subfamily A member 1)

Pathway: Cerebrotendinous Xanthomatosis (CTX)
Identifier: PW000196
